# Increased sensitivity to ionizing radiation

Organism: Homo sapiens
Source: Human Phenotype Ontology gene annotations

An abnormally increased sensitivity to the effects of ionizing radiation.

Genes with this phenotype in their diseases (14):
- SMO (smoothened, frizzled class receptor): Meningioma (ORPHA:2495, very frequent)
- BAP1 (BRCA1 associated deubiquitinase 1): Meningioma (ORPHA:2495, very frequent)
- RNF168 (ring finger protein 168): RIDDLE syndrome (OMIM:611943)
- TRAF7 (TNF receptor associated factor 7): Meningioma (ORPHA:2495, very frequent)
- SUFU (SUFU negative regulator of hedgehog signaling): Meningioma (ORPHA:2495, very frequent)
- MRE11 (MRE11 double strand break repair nuclease): ataxia-telangiectasia-like disorder 1 (OMIM:604391)
- TERT (telomerase reverse transcriptase): Meningioma (ORPHA:2495, very frequent)
- SMARCE1 (SWI/SNF related BAF chromatin remodeling complex subunit E1): Meningioma (ORPHA:2495, very frequent)
- PIK3CA (phosphatidylinositol-4,5-bisphosphate 3-kinase catalytic subunit alpha): Meningioma (ORPHA:2495, very frequent)
- NSMCE3 (NSE3 component of SMC5/6 complex): lung disease, immunodeficiency, and chromosome breakage syndrome; (OMIM:617241, 1/1)
- PDGFB (platelet derived growth factor subunit B): Meningioma (ORPHA:2495, very frequent)
- NF2 (NF2, moesin-ezrin-radixin like (MERLIN) tumor suppressor): Meningioma (ORPHA:2495, very frequent)
- SMARCB1 (SWI/SNF related BAF chromatin remodeling complex subunit B1): Meningioma (ORPHA:2495, very frequent)
- AKT1 (AKT serine/threonine kinase 1): Meningioma (ORPHA:2495, very frequent)

Identifier: HP:0011133
Parent terms: is a Abnormal cellular physiology
